Organism: Homo sapiens
Source: Harmonizome dataset JASPAR Predicted Human Transcription Factor Targets 2025
Set type: transcription factor
Association: target gene-transcription factor associations predicted using known transcription factor binding site motifs
Measurement: association by computational motif search

Genes (2105):
H4C15, H2BC4, H3C7, AKAP17A, TFEC, SLC39A13-AS1, OR4F17, OR4M2B, AKR1C1, CDH19, DGUOK, OR5D18, PRR20E, OR5T2, TRIM64, OR2T1, TMPRSS4, NECAP1, OR8H3, INPP1, DLC1, OR6C2, S100G, OR14J1, ABCA10,
PCDHB12, MANEA, OR4K13, OR10AG1, GPR22, OR10Z1, PRR23D2, OR2T5, GOLGA8B, TLR4, RAB9B, EVI2B, ZC3HAV1, NHLH2, PIK3C2G, LRRC66, IL15, ITGA10, IFNAR1, H2AC11, OLR1, OR56B2, WNT16, AKNA, PRL,
CFH, OR2T12, GYPE, KRT222, AMY2B, SLCO1B1, ANKRD30B, TMPRSS11D, PCDHA10, FBN2, COL3A1, GRID2, TLR8, TMSB4X, CYLC1, OR6F1, ATP7A, PGK1, CATSPERB, OR10G8, PCDHGB7, CCDC54, SLC15A5, OR4M1, ZBTB10,
B3GALT2, ZNF728, CCDC91, P2RY13, KRTAP19-7, TRAFD1, PTRH2, API5, OR4K15, ENAM, CLCA4, OR5AC2, GALNT1, JAK2, KRT28, XIRP2, FABP9, VN1R5, LAMP5, SPACA3, ZNF664, OR8H2, OR4Q3, SPRY3, OR51E2,
OR51C1, ZNF268, DACT1, ITGB5, IL18, GPR82, HSF2, OR2M3, PECAM1, AGXT, PCDHGB4, ADH7, DEFB110, PCDHA1, NDUFB4, PLA2G5, LYZL1, RBMS3, ANKEF1, PCDHGA9, SUMF2, RPA3, GUCY2D, PTGFR, LIPI,
OR5AN1, GRIK5, F13B, RGMB, MMRN1, TNFRSF8, BTN3A3, FKBP7, PAICS, IL5, PNLIPRP3, VWA2, AGR3, GPR15, PABPC5, PCDHGA2, OR4D1, SPINK4, HSD17B13, ZNF613, PXYLP1, NECTIN3, TRAT1, ZNF689, RAB33B,
SCAND1, GEN1, SPRY1, ANGPTL1, HTR3B, MBNL2, ZFAND6, ZDHHC2, BCL2A1, CLRN3, MAGEA8, OR6C70, CRISP3, RAB27B, STOML3, P2RY8, NPL, OR6C74, ACSM3, MAGED1, GTPBP8, RGS18, CFAP74, OR4N5, DSPP,
ARL14EPL, RBM14-RBM4, POU1F1, TRAPPC3L, OR2K2, COBLL1, C1QBP, CDH10, TMEM52B, GAPT, ACSM6, PMCH, WDR49, OR5A1, FSHR, SLC38A1, PRRC2A, MALRD1, OR2A42, MYOT, ZNF160, OR6C3, DYNAP, PCDHGB5, OR11H1,
OR11H12, ZKSCAN3, SLCO1B3, SLC2A14, UGT2B15, ZSWIM2, H2BC3, OR5D14, PCDHB5, SERPINI2, CD40LG, CPM, CD200R1, SSU72L6, PDE4B, EFCAB13, DGKB, RSL24D1, SLMAP, OR6C6, PNLIPRP1, PPT2, GLRX5, CPE, CDRT4,
SRPX2, CFHR3, OR2AK2, FTO, HTR3E, NDUFS4, AADAC, ZNF750, SCRN3, CIRSR, LEAP2, ABCA9, IQCJ, ANKRD37, OR4C6, MYO15B, RIOK2, SOCS2, GARIN6, SPMIP2, SCPPPQ1, TUSC3, SFI1, ZRANB1, NAALADL2,
TMCC2, MRPL15, DDI2, EPHA3, NUP35, OR8I2, APELA, FLYWCH1, WFDC10A, USP18, CD53, ZFX, RPL4, DSG3, PRKG1, CCL13, UBD, KRT31, ZSCAN9, MYCT1, SLC24A4, TAF5, RNF212B, IGLL5, TM4SF20,
PCDHA11, ZNF548, OR2T11, ASCL3, TCEAL6, UBE2E3, PCTP, UBN2, PPP1R10, CCDC47, BABAM2, POSTN, CDC73, SLC39A8, CNKSR2, ANK2, TDO2, TPH2, FMO4, IMPG1, ATP1A4, MUC15, P2RY14, NT5DC1, CYLC2,
HAPLN1, SLC4A4, OTX2, KNL1, TRIM58, DHRS9, RAB44, RNASE3, GABRR2, LIMS3, ASDURF, SCHIP1, BTN1A1, OR4N4, OR4N4C, OR2L13, DEFB109B, PREX2, USP25, GULP1, GHR, ZNF547, ZDHHC23, ARTN, KCTD4,
KRTAP19-6, OR5AL1, CMKLR2, OR1Q1, SLC14A2, SCN3A, PCDHB11, VSIG2, MAGED2, CEACAM21, OR2B6, MMAA, CT83, WDPCP, THSD1, ZNF765, ZNF676, GJA9, SERPINB13, VAPB, POLR1E, WDR26, TNFSF10, PALLD, TFAP2B,
PHC1, PRRG4, PCDHB9, MACC1, TAFA1, KLHL15, GCNT3, FGB, BBX, LMO3, PCDHGA5, OR10G4, AMY1A, GPRC5D, SPATA6L, HSFY2, MYH1, SOSTDC1, AASDHPPT, FPGT-TNNI3K, CYP2C18, LCE3C, RANBP3L, NRG1, PCDHGA10,
GPRC6A, ZSCAN26, C1D, SEMG2, HPSE2, NXPE4, LRRC9, SGCG, GTF2H2C, XCL2, CHMP7, OR4E2, CCR2, OR2A25, GBP2, OR6C65, MACIR, CDY1, CDY2A, OR4C16, IL6, HIVEP2, KCTD6, SPATS2L, PLET1,
PRPF18, OR14A2, TMIGD3, TERB2, GNAO1, IFNA8, GYG1, TEX50, NTS, OSTN, TMEM106A, HMX2, GJA1, CARD16, SUZ12, MRNIP, DEFB113, MMP26, KIR2DL3, TMEM225, PLA2G4A, PCDHGA11, SCN1A, JPT1, TBC1D3I,
IL2, IL11RA, PTPMT1, DUSP19, SPMIP8, KIR2DS2, CD163L1, SERTM2, CABLES1, DUT, PATE3, FAM229B, TENT2, ZNF549, PLEKHA3, CFC1, DDX3X, MTURN, ANXA10, ACSS3, ASB4, PCDHA5, SMR3A, ANGPTL5, CFAP36,
TRIM51G, ST6GALNAC5, BMP2, CYP3A7-CYP3A51P, SPDYA, TTC39C, GPAT4, SSU72L3, HYAL4, ZNF621, OR5K3, STATH, SLC5A4, SPINK1, LHX8, APOL3, EYS, PRR32, MOSMO, WASHC4, OR52P1, GNG11, RPA4, DNTT, SKA3,
OR2T3, MT1F, RGS21, SMIM35, OR5B12, FUT9, KLB, DTNA, RFPL4AL1, RFPL4A, SSU72L5, OR5L2, RTF1, BLID, KYNU, UQCRHL, PI3, MAP2K4, DMRTB1, ZC3H6, OR52N1, IBSP, RNASE11, GLRB, SLC25A21,
CRNKL1, PTP4A1, CRYBA1, ZNF614, IL22RA2, SRFBP1, RTL9, TAAR6, PDE4DIP, ARID5B, PCDHA3, CLEC4E, FIG4, TSGA13, ZNF225, PDE6C, LAMA4, ATF6, DNM3, CDKAL1, ZNG1E, SNTN, SLC14A1, PMP2, GJE1,
ECM2, NECTIN4, KRTAP20-1, OR5M1, LRRC37A2, OR5D13, DNAH8, GLMN, H2AC7, NUBPL, OR1C1, KRTAP20-2, OMD, ABCA8, ESR2, KRTAP22-2, CCDC179, SCG2, OR2T7, OPN5, GSTO1, OR7E24, CNTNAP2, SSX4, CAPN1,
OR2L5, TFF3, MBD3L4, SNRNP200, EXD2, TEX12, FAM216B, ZNF445, OR51F1, DMXL1, MEP1A, ZNF554, PCDHB15, CDCP2, PLAC8L1, PCDHA12, E2F7, UGT1A10, SEMG1, ITGA6, ZFP2, DSG4, COLEC10, COX15, FSHB,
SH3YL1, OR5T1, ZNF35, OR6K6, SKAP2, KAT14, LNX1, ZSCAN5C, LCE2D, PLCL2, ZNF317, CXCL9, NRK, OR5L1, BUB1B-PAK6, FAM3C, MEF2C, TCEAL2, RAD50, RBM33-DT, SELENOP, MSTN, OR6C68, EBLN2, CYP7A1,
TGFBR1, GPN1, CLDN10, RB1CC1, CAPZA2, TAAR8, CAPN13, TRIM22, DMD, AFF1, HCLS1, KIFAP3, MIGA1, RCC1, SSTR1, ZNF280A, GPD1L, LIPC, C4BPA, CD2, CLCA1, EFCAB7, TMLHE, LGALS9C, ATP6V0A4,
CRYGC, NDST4, TMEM67, CAMK2B, LRRC19, STEAP2, LRRC70, TRO, SESN3, PLAAT3, PGBD1, TRMT9B, OR4K17, FRMD7, AKR1E2, MYL1, TAS2R30, GAA, UQCC4, ERCC6L, TBCCD1, TAF11L11, EHBP1, CTSA, LYG1,
ZYG11A, MFSD1, SLC44A5, DRP2, HTR3A, SPIC, LRRC17, EPYC, TMEM17, SCN2A, DYNLT5, SELE, IQCF2, SWT1, MRPL45, COPS5, G3BP2, EMB, PHF24, SLC2A2, MMP25, KDM1A, TEX46, ACACA, TMED6,
RAB39B, TP63, HSFY1, COPS7A, AGAP4, MYO1H, OR4K5, TFB1M, SEMA3E, RAD17, NAT8, ABCG1, SRI, MIURF, ARSH, GARS1, COX7B, OR6M1, OR10J5, ZFC3H1, SMIM18, TRIM48, ZNF354B, DCN, FSD2,
SLC25A26, UBXN4, PXDNL, OR10G3, CRHBP, ELMOD2, PROS1, KRTAP20-4, SELENOI, IGSF23, BAZ2B, SAMD9L, HTR2B, VCAM1, CASP8, PCDHB10, DMAC1, ATMIN, HBS1L, ARF6, FAM81B, ANKRD45, ADH1B, CALHM6, ST7L,
TMED9, C1QTNF7, PPP1R37, CLDN4, ZNF589, IL20RB, PHF11, LEPROT, DEFB112, MXD1, RAD51AP2, CARD8, GPC6, CDH13, KCNK2, PYROXD1, PIN4, PMEL, PCDHA9, DDX56, ABCA6, GLYATL1B, KLRC1, PNLIP, DCP2,
AHSP, VTA1, RNF148, NUTM2G, HNRNPA1L2, PROX2, FKBP14, CCDC198, CSRNP3, FAM25G, POLA1, OR51A7, SSBP1, RPF2, YJU2B, LMCD1, FFAR3, PCDHB8, TMIGD1, ST18, SERF1A, SERF1B, LRRK2, ADAM18, ATP10B,
CDSN, H2AZ2, UBE3C, EPGN, ARMCX3, SPDL1, TRPC1, OR4F15, LY75-CD302, CCDC125, COMMD3, OR1B1, GALNT3, TCP11X1, DDR1, DDHD2, PDHX, RGL4, STX19, DNAAF4, GALNTL6, KIF20B, OR2B8, SCYGR5, LARP4,
SUCNR1, STRIT1, SORBS2, TARP, MYO1B, COMMD3-BMI1, SNX9, HIPK1, SLITRK6, ZNF286A, MYH2, DDX53, NEDD4L, CD101, ZNG1F, TEX101, ERGIC2, USP30, OR2T10, OR5P3, RNLS, LSM6, CYP4B1, ALG10B, OR7A10,
ACSF3, EVI5, OCRL, AGAP3, HNRNPCL4, SIRPG, OXSM, CUL1, OR4C13, OTUB2, H2AP, OR12D2, SOCS4, BASP1, GFI1B, SAMSN1, L3MBTL3, RNF2, SCOC, SLC22A9, FCER1A, SUPT20HL1, FMNL2, PDLIM5, ASIC5,
OR4K1, OR2T8, PLGLB2, ADCY10, FAM13B, MMP3, AKR1C2, RRH, OR5A2, CSAG2, DNAJB6, OR8U1, ARMCX1, DEUP1, SPSB4, UGT2B7, BEST3, RPGRIP1L, NSRP1, ZNF208, OGDH, ZNF546, RBP3, BOD1L2, CACNA1D,
FCRLB, OOSP4A, CBY2, LMNB1, PBLD, MAP3K4, CA1, USP43, USP5, OR2G6, P2RY10, VRK2, SMC4, GGCT, AHR, ST6GALNAC3, USP50, DNASE1L3, RLIG1, ARHGAP15, KIR3DL2, NDNF, MNDA, FYRD1, C1QTNF9,
COQ10B, GMNC, TMEM140, SPATA9, MS4A3, OR8G3, VAMP7, ZNF99, PLRG1, GRIA4, GDAP1, KRTAP21-2, PCDHGA7, SH2D1A, TBX19, SPATA31E1, SPPL2A, KIR2DS4, SMIM19, PCDHGA6, H2AC4, KRTAP3-3, GLYATL3, HINT3, IFNB1,
PRPS1L1, UGT8, KRTAP5-11, KPLCE, ADAM28, OR2T6, CHMP4B, SMG8, PRAMEF26, FER1L6, ARMCX5-GPRASP2, MON1B, LAMB4, TRIM59, PACRG, ZPLD1, PRMT8, OR5M3, IRAG2, TRIM26, IARS2, OR6N1, DTD2, MFSD11, STIM2,
RAP1B, TMPRSS11E, OR4D11, TMT1A, SLC28A1, BLNK, GSTA1, LCOR, FDCSP, VSIG1, RASSF4, TMEM244, KRTAP9-6, MPZL3, UAP1, CMTM8, STK35, REPIN1, ZNF775, SPATA1, IGSF8, SPTAN1, GRAMD2B, ZNF486, CDX1,
SIGLEC16, PCYOX1, MRPL54, ABCA13, TMEM100, CPAMD8, SLC25A15, ITPRID1, GPR42, TRIM24, PARVG, IFNK, GON4L, KRTAP4-9, LOC100996750, GARIN4, CDC42SE2, C5AR1, SLTM, DDC, MYRFL, LYRM7, CRISP2, OR51L1, MNAT1,
TNFSF8, CEBPZOS, IGSF5, ZNF260, ZFP1, QRSL1, RTN4IP1, BMX, UBASH3A, PCDHB2, FOXR2, DEFB107B, KRTAP19-5, BICRAL, RAB37, OOSP4B, PCDHB4, ITFG1, RPS6KA1, ZNF677, IFNA1, AMY2A, PAQR8, EGLN2, ACOT1,
CSNK2A2IP, DDX3Y, ANKRD40, STC1, MGME1, SLC38A3, OR10G9, SNX12, PLN, RPLP1, RPSA2, ADH5, OR5J2, MCM10, CD84, ARHGAP5, ERBIN, ANKRD20A1, HECA, ZBTB33, THEMIS, OR4C45, FGG, DTWD1, FAM227B,
TPBG, SOD3, WDR76, MFAP1, NCOA7, HBB, FZD6, RERG, TDRD1, HDGF, KDM4A, COMMD10, OR4K3, OR4C11, EAPP, TYRP1, ZDHHC5, TGM5, HECTD2, TRIM6-TRIM34, IVD, PRIMPOL, BTG4, ALDH1A1, GPSM2,
EZHIP, KCNJ8, CWC22, PCDHB3, ACAD9, IL9, TNIP3, GOPC, PPIP5K2, UTS2, KLHL8, ANKFN1, INHBE, ACACB, CCDC66, CNTNAP4, SPRR2F, CRYM, FBXO34, CD1E, ZNF429, INO80B, OR51M1, ZCRB1, POLG2,
CRISP1, ETFBKMT, ABHD10, AKR1C3, TPD52, HMGCLL1, EPRS1, KATNBL1, GZMK, ZNF608, MBNL1, CEP44, RB1, ELMO2, H3-7, H3C13, C8A, STK31, SEPTIN8, MRPL57, ARID1B, IGFL2, OR51B6, PRR15L, ZNF680,
CD1C, AKAP12, CDK10, OR2L2, FATE1, PRH1, TAS2R14, SPMIP7, H2AC19, OR5T3, CTAGE15, SATL1, ZNF711, CLSTN3, SMAP1, PCDHGB3, PHOX2B, FBXO25, MS4A2, NCR1, HSD17B12, HYPK, BTLA, CD9, DNAJB7,
ZFP14, LRRCC1, MT1B, PKD2L2, ZMAT4, HIPK3, ACLY, ODAD4, CHRM5, ZNF227, KIAA0408, SLC19A3, CACYBP, NMRK1, CUL5, ZNF705A, MYF6, PABPC3, LRIT3, OR2AE1, GDA, RHOT1, ZNF24, ZNF532, CLCN5,
GIMD1, CXCL6, CP, FANCI, VDAC2, ASIC2, H3-3A, POLGARF, WDR3, GABPA, GCNT7, GLT6D1, OPN3, MEP1B, POLR3B, PYGO2, H2BC12L, MGST1, SULT1E1, PTX3, TRIM56, CAPNS1, CCL26, FBXO22, OR5P2,
KTN1, CYP4V2, TMEM156, OR10A4, FBXW10B, SLAMF7, ARSG, KLHL41, KIRREL1, RASAL2, GXYLT2, KRTAP21-3, TMPRSS12, TAFA2, BLTP1, A1CF, ZBED6, ZC3H11A, KRCC1, LPAR2, NOC3L, ADNP2, NUP133, KRTAP3-1, CST7,
SLC25A36, PAGE2, TRIM49D2, SLC10A5, ZBED2, AFG1L, SBSPON, HYLS1, MITF, ATP2A2, SMIM11, ZBTB8B, DERA, LY6S-AS1, EID1, KCNN2, IL36RN, TAS2R13, FABP12, COPS3, CCDC61, MYH10, MDP1, KLRC2, DYRK1A,
NXPE1, CHST7, SYT12, ZNF483, KNG1, TMEM260, PLEKHG4B, SLC16A9, TLR2, MYO1A, ZNF484, MOV10L1, TCP11, ASCL5, OR8H1, CDK8, IFNA16, ZNF662, KRTAP20-3, ARSF, HLA-G, DDX49, COPE, CEP128, KHDRBS1,
UBQLNL, PLEKHM2, OR51V1, APOBEC3A_B, CASP1, TMEM232, PRPSAP2, SLC9A9, OCLN, GTF2I, OR2AP1, GLRA3, ERCC6L2, ADGRD1, GARIN2, OR52M1, OR8D1, RSPH4A, PALS1, COL6A3, RAB6D, NDUFV2, ATF7IP, PTPRQ, UGT2A2,
SPINK14, UGT1A8, RGPD1, TINAG, TMEM144, OSBPL10, VLDLR, FCGBP, CNTN5, LIX1, KPNA2, IL1A, H2BN1, TRIM55, H1-7, SLC25A46, NUP107, STAT1, FILIP1L, PAPOLB, ACOT6, BMAL1, PSMC4, OR56B1, CHIC1,
ZNF285, POLR3E, TRPM8, UMAD1, FNDC7, GPM6A, ESD, XCL1, MYRIP, HSFX2, GPR87, ERICH2, RMDN2, KCNA5, PCDHB13, S100B, SERPINA9, CETP, SPIN4, RHNO1, KRT26, BPY2C, LDLR, LCE6A, GRWD1,
CLEC2D, ROS1, SPARCL1, LCE5A, TBC1D19, NDUFS7, OR2F2, GET1, VCF1, IFNA4, OR4X2, NAALAD2, CATSPER3, CLEC2A, OR1E1, ZNF519, DEFB130A, DEFB130B, RGS1, LONP2, CTAGE8, NCAM1, PMFBP1, NUBP2, OR5AS1,
PDCD6IP, STARD3NL, TNFSF13B, MELK, TRIM42, PLXDC2, LUM, GLYATL2, ANXA1, MAP4K4, IL26, SERPINE3, CNOT6, LRP12, JCAD, FETUB, CCDC70, IZUMO3, SNAI2, PARP8, GPR160, PRAMEF10, KIFC3, CBLIF, CRYGA,
BDH2, GABRA5, ZNF730, FSTL5, FCGR2A, CCNI2, DNMBP, TADA2A, ELAPOR1, TBCA, BMPER, OR5H15, LCE1E, KCTD16, CCL23, MSANTD3, SAP30BP, RECQL5, MYOZ2, INSL5, BABAM1, MFSD2B, ADAM20, SPMIP3, GLYCTK,
NANOGNB, PCDHA13, PFKFB1, OR14C36, SEPTIN14, PCDHA8, OR4C12, AGPAT4, OPRPN, OR2M2, MYBPC1, CNOT2, MS4A4A, IFI44, IL13RA1, SMIM20, MAB21L2, ASZ1, TFB2M, DHDDS, HUNK, USP47, NAA15, OCIAD1, FCF1,
AREL1, VSNL1, MARCKS, SPRR2A, RAB26, TJAP1, SMAD4, CTNNB1, ALDH3A2, UBE2NL, TAS2R41, PSMB2, DOHH, TMEM225B, KRT32, HTN1, HTN3, MAPK7, PGLYRP4, SREK1IP1, BPIFC, ZNF559, TAAR1, NIPSNAP3A, FAM110A,
IL12RB2, FAM43A, PPP1R42, ARHGEF7, HBD, UBAP1L, GOLT1A, KRTAP21-1, PAGE2B, CIITA, ALPK2, CYP2C19, LIPF, RNASE1, HAVCR1, EXOSC8, TRIM77, DCT, ARL13B, ARHGEF33, RBPJ, CDC16, AMY1C, CFAP418, SPATA7,
POLK, AOC3, GPR183, MAP3K13, PPP2R2B, OR3A1, FADD, CD274, OR2T27, SCYGR7, CHAF1B, INHA, PPP1CB, TCEANC, P4HTM, ARHGEF25, ALG13, ZNF518A, MRPS27, FAM156B, BEST1, STK11IP, TCN1, GTF2IRD2B, LONRF2,
HELB, MYT1L, SLC34A2, UBE2A, POLR3G, SGCA, EFCAB5, MS4A7, MS4A14, EPC1, ZNF18, OR1A2, INTS5, SLC16A4, GFRAL, DCTPP1, TBC1D8, CNOT11, TMEM170A, ZNF705G, CDH6, DDX47, TCAIM, ONECUT2, EPS8,
HAMP, CENPO, PLS1, KRTAP22-1, SLC7A9, GLRX2, EFCAB3, RPTN, PCDHGA4, ATP5MGL, FOXK2, PCDHA6, PARS2, ARB2A, PLGLB1, OR6A2, CMKLR1, GDNF, FAM153A, NEO1, SLC25A4, MUC7, KLRF1, BCL9, CASR,
KRTAP9-7, OTOR, MOB1A, PM20D2, UGT2B4, MAGEB16, TAAR2, TAF6L, PSEN2, ZCCHC18, TRMT112, PRDX5, THY1, PPM1E, RADX, TASL, TRPS1, IQCB1, KRTAP9-4, SAMD7, SPINK13, DYNLT3, LSM10, UNC45B, DEGS1,
FAM135A, RMDN1, CPNE3, CCDC142, CDKL4, SYT1, NBEAL1, KGD4, PPFIA4, TCHH, KCNU1, ABCC10, BCHE, GAGE10, COPS2, POTEE, SIRPB1, OAS3, CCDC14, PRR12, FOXR1, TBC1D3K, TBC1D3E, DUT-AS1, TAX1BP1,
MSGN1, TTC5, ATP5PO, CCDC185, CCL3L3, DAZ2, DAZ4, MBOAT4, NDUFAF5, NPIPB11, NPIPB12, CXADR, METTL22, IL1R2, DVL3, SDC2, NR1H4, SPICP3, TMEM209, SERPINB10, SPARC, SLC9C1, ZKSCAN8, SMAP2, ZBED8,
INTS6L, COG3, SMIM13, SNTG1, MCOLN1, TTYH1, ATP6V0D2, OR5K2, PRSS58, ANXA13, AQP9, ARMH2, SMTNL2, CXCL10, FER, ERVV-1, DSCAM, FAM86B2, TAF3, KRTAP4-2, MYBL1, SYNE2, TRIM39-RPP21, KRT20, KAT7,
CLEC6A, TTC38, TECTB, REG1A, RTRAF, LAMP1, OR5K4, LYRM9, FAM124B, ZNF479, TLR3, CRYBG1, VIPR1, HPR, SERPINB11, CCDC50, MOGAT3, COL10A1, ADGRF4, ACTN2, CTR9, SEMA3A, PPP4R4, PRAMEF12, RPL14,
NELL2, GIMAP8, AP5M1, HIGD1C, RNASE2, LY6E, PTPRC, PDE6H, GP2, OR52E5, MED13, KRTAP9-9, SASH1, TXLNG, FGF12, ZBBX, TOPAZ1, SMARCAL1, TAS2R10, AZGP1, FOXD4L4, PTS, ZNF26, GABRG1, SYNDIG1,
HEPHL1, OR6K3, OR1J4, SEC24A, ARSK, SKIC3, IL1B, SLC30A10, LGALS7B, CCL19, TXNDC9, ZNF771, SCARB2, CAV2, CENPC, EIF5AL1, COCH, YAE1, PDK2, INPP4A, ANTXRL, RNF141, H2AC6, ADGRL2, GPX5,
ANKRD6, OTOA, KRTAP4-3, DCTN3, GSTA5, WDR36, NOX4, OR10A6, TAF13, ECT2L, OR52A5, IL33, CMTM5, FHL5, RIT2, OR10H2, HNRNPCL1, HNRNPCL3, ATP13A5, MAGEB1, TRPA1, KCNJ13, SRSF8, UNC13C, ADAMDEC1,
FGA, FAM236C, SPNS1, DNASE2B, TAAR9, AFTPH, LRCH4, GABRA2, MTAP, GPR85, ZIM3, KCNS3, OR11H7, MYL5, FGL1, APOBEC1, MEIOB, MYO16, DEFB125, PPP1R9A, OR14K1, MAGEA4, SLC48A1, IGIP, SLC6A13,
DEFB134, CXCL17, GREM1, KLRC3, ADGRL4, RIMBP2, FERRY3, DEFB118, PCDHB6, MDFIC2, LGALS16, PIH1D2, NKAPD1, CROCC, HLA-DQA1, CA3, SGCB, MYLK4, DEPTOR, GNPDA1, PBOV1, HEPH, DDX18, SCN7A, ABI3BP,
ASPHD2, ANAPC16, SNRNP48, PALS2, KRTAP5-10, KCNH8, VPS45, ZNF606-AS1, ABCC1, FSBP, PLXNA4, CAPNS2, OR1M1, KRT24, HLA-B, SAMD3, TAS2R39, TMEM200A, ACKR1, IHO1, PLEKHG1, TMEM101, OR4C5, ZNF197, RBM34,
PNRC1, IL24, CD3E, CCDC174, ARPP21, KIR3DL1, GOT1L1, RBM10, FCAR, USPL1, STXBP3, LPA, NOTCH2, MPP2, TMEM126B, BANF2, MSANTD3-TMEFF1, SPTA1, SEM1, OR6C75, HRNR, MROH9, CREB5, REXO2, GPX6,
TRIM2, ZNF831, CYB5R2, ARRDC3, VPS53, MSR1, NUP58, KIR3DL3, MRPS9, COASY, PSD4, MRO, PARM1, VWA3A, COA6, LUZP1, DEFA4, CAPSL, KRTAP15-1, OR9H1, PLEKHA5, UTRN, KRTAP13-4, ARMC2, CETN1,
SGMS2, SPATA31H1, EXOSC10, DEFB129, EDEM1, DNPEP, MRLN, GYPB, MIPEP, HMGCR, OR2T2, SPEM3, TEX22, SLC71A1, EMP1, DDX52, OR10AD1, APOH, TNFAIP1, IFT20, CFHR2, GKN2, ACADL, IFI44L, LRRC4C,
OR4P4, MBD3L5, SLC26A4, CMC2, GRAP2, RDM1, SERPINB6, PPP6R2, NDP, EHF, AKR1C8, MRAP2, ZFP64, SLC39A12, VEPH1, AXDND1, TMPRSS15, MS4A18, STRADB, FAM209A, TMEM184C, KCNMB3, SLC2A11, BBS12, ZNF84,
PSMD9, NCOR1, IGSF6, SDCBP, ANKS4B, OR2I1, LDHB, AMBP, TBATA, AGTR2, CTXN2, HLA-DOB, BHLHE22, BAG3, GALNT5, KRTAP6-1, CTLA4, NUP93, RBAK-RBAKDN, SGCD, KLKB1, AP1AR, DPH6, PRR19, ACOD1,
DDX60L, SIAE, CCDC18, P2RY12, TSHB, UBN1, TXNIP, MED6, NR5A2, SNAP29, CLDN20, TDG, UQCC6, TOR3A, TET2, IL17F, SLC35A3, CAVIN4, NRM, MAT2B, LILRB1, MICAL1, C1QB, IFT88, PRAMEF5,
HOMER2, CHGA, GBA3, GZMA, GALNT2, GABRG2, SPATA21, PPT1, CFAP20DC, HDAC2, OPRM1, KRABD5, CFHR4, METTL17, DLGAP3, PP2D1, SYNM, AZIN1, PGM1, ITGB3BP, SPINK7, RNF133, UTP14C, DDX50, H2AC25,
TIMM21, REDIC1, CATSPERT, LY6G6F, OR5H6, TASP1, GSN, ADAMTS6, KLRC4-KLRK1, NFATC3, NT5E, PYDC2, EFCAB10, VMA21, FBXL5, CMTM3, ZBED11, GABRG3, HFE, CHL1, ABHD5, OR10A3, GPR84, MRPL58, CDHR1,
OR8K3, RAB2A, HIKESHI, KRTAP12-3, CRB3, BLM, LYZ, RNASE6, OR2A2, DNAH11, RARS1, OR8K5, GZF1, GOLGA7B, A4GNT, TMEM222, WTAP, SLC28A2, TMPO, SOX4, ABCC2, RAG2, PDPK1, RGS22, SERPINC1,
HORMAD1, NPIPA5, H2BC17, OGT, TIGAR, GPR34, NOAZFP, USP45, FABP4, JMY, DMGDH, POLR1B, HDAC8, PCSK2, PRKAR1A, TAC1, EIF4EBP2, KIF20A, COG6, GPR65, SLF1, GPHB5, TEX26, ZNF530, GSTA2,
TXNRD3, MFAP5, CCDC138, WRAP53, PRDX4

Set: NFIL3
nuclear factor, interleukin 3 regulated. The protein encoded by this gene is a transcriptional regulator that binds as a homodimer to activating transcription factor (ATF) sites in many cellular and viral promoters. The encoded protein represses PER1 and PER2 expression and therefore plays a role in the regulation of circadian rhythm. Three transcript variants encoding the same protein have been found for this gene. [provided by RefSeq, Feb 2014] (NCBI Entrez Gene Database, 4783)
Link: https://ncbi.nlm.nih.gov/gene/4783
